nicotinamide adenine dinucleotide metabolic pathway
Homo sapiens, Rat Genome Database Pathway Ontology annotations

Those metabolic reactions involved in the synthesis and utilization of nicotinamide adenine dinucleotide (NAD). There are several routes leading to NAD biosynthesis from various sources. NAD, in addition to its well known role as a cofactor in redox reactions, also serves as a substrate for several classes of enzymes.

Identifier: PW:0002580
Synonyms: NAD metabolic pathway
Parent terms: is a metabolic pathway of cofactors, vitamins, nutrients
Child terms with annotated genes: nicotinamide adenine dinucleotide biosynthetic pathway (9); nicotinamide adenine nucleotide utilization pathway (33)
Evidence codes: EXP inferred from experiment; TAS traceable author statement

Genes annotated directly (18):
- SLC25A11 (solute carrier family 25 member 11): EXP from SMPDB
- NADK2 (NAD kinase 2, mitochondrial): TAS PMID:25641397
- SLC5A8 (solute carrier family 5 member 8): TAS PMID:25837229
- GPD1 (glycerol-3-phosphate dehydrogenase 1): EXP from SMPDB; TAS PMID:16368075; TAS PMID:18020963
- SLC7A5 (solute carrier family 7 member 5): TAS PMID:25837229
- SLC25A13 (solute carrier family 25 member 13): TAS PMID:16368075
- SLC1A3 (solute carrier family 1 member 3): TAS PMID:16368075; TAS PMID:18020963
- MDH2 (malate dehydrogenase 2): EXP from SMPDB; TAS PMID:16368075; TAS PMID:18020963
- NNT (nicotinamide nucleotide transhydrogenase): TAS PMID:20007326
- GPD2 (glycerol-3-phosphate dehydrogenase 2): EXP from SMPDB; TAS PMID:16368075; TAS PMID:18020963
- SLC36A4 (solute carrier family 36 member 4): TAS PMID:25837229
- GOT2 (glutamic-oxaloacetic transaminase 2): EXP from SMPDB; TAS PMID:16368075; TAS PMID:18020963
- SLC22A13 (solute carrier family 22 member 13): TAS PMID:25837229
- GAPDH (glyceraldehyde-3-phosphate dehydrogenase): EXP from SMPDB
- GOT1 (glutamic-oxaloacetic transaminase 1): TAS PMID:16368075; TAS PMID:18020963
- MDH1 (malate dehydrogenase 1): TAS PMID:16368075; TAS PMID:18020963
- NADK (NAD kinase): TAS PMID:25641397
- SLC25A12 (solute carrier family 25 member 12): EXP from SMPDB; TAS PMID:16368075; TAS PMID:18020963

Further genes annotated to more specific terms (42):
- BST1 (bone marrow stromal cell antigen 1)
- NAPRT (nicotinate phosphoribosyltransferase)
- PARP14 (poly(ADP-ribose) polymerase family member 14)
- ZC3HAV1 (zinc finger CCCH-type containing, antiviral 1)
- QPRT (quinolinate phosphoribosyltransferase)
- OARD1 (O-acyl-ADP-ribose deacylase 1)
- CD38 (CD38 molecule)
- RNF146 (ring finger protein 146)
- TNKS2 (tankyrase 2)
- PARP15 (poly(ADP-ribose) polymerase family member 15)
- PARP10 (poly(ADP-ribose) polymerase family member 10)
- NMNAT3 (nicotinamide nucleotide adenylyltransferase 3)
- MACROD1 (mono-ADP ribosylhydrolase 1)
- APLF (aprataxin and PNKP like factor)
- PARP1 (poly(ADP-ribose) polymerase 1)
- SIRT2 (sirtuin 2)
- SIRT5 (sirtuin 5)
- SIRT7 (sirtuin 7)
- MACROD2 (mono-ADP ribosylhydrolase 2)
- PARP3 (poly(ADP-ribose) polymerase family member 3)
- CHFR (checkpoint with forkhead and ring finger domains)
- SIRT4 (sirtuin 4)
- NAMPT (nicotinamide phosphoribosyltransferase)
- PARP4 (poly(ADP-ribose) polymerase family member 4)
- PARP16 (poly(ADP-ribose) polymerase family member 16)
- PARP11 (poly(ADP-ribose) polymerase family member 11)
- PARP6 (poly(ADP-ribose) polymerase family member 6)
- NMRK1 (nicotinamide riboside kinase 1)
- PARP12 (poly(ADP-ribose) polymerase family member 12)
- SIRT6 (sirtuin 6)
- PARP8 (poly(ADP-ribose) polymerase family member 8)
- NMNAT2 (nicotinamide nucleotide adenylyltransferase 2)
- PARG (poly(ADP-ribose) glycohydrolase)
- TIPARP (TCDD inducible poly(ADP-ribose) polymerase)
- NMRK2 (nicotinamide riboside kinase 2)
- PARP9 (poly(ADP-ribose) polymerase family member 9)
- NMNAT1 (nicotinamide nucleotide adenylyltransferase 1)
- SIRT3 (sirtuin 3)
- PARP2 (poly(ADP-ribose) polymerase 2)
- NADSYN1 (NAD synthetase 1)
- TNKS (tankyrase)
- SIRT1 (sirtuin 1)
